vesicle tethering to Golgi (GO:0099041)
Homo sapiens, miEAA, GO Annotations indirect mature

microRNAs (156):
hsa-miR-377-5p hsa-miR-6504-3p hsa-miR-764 hsa-miR-1306-5p hsa-miR-548e-5p hsa-miR-4691-3p hsa-miR-302c-3p hsa-miR-939-3p hsa-miR-16-5p hsa-miR-3909 hsa-miR-23b-5p hsa-miR-4509 hsa-miR-3612 hsa-miR-500a-3p hsa-miR-6865-3p hsa-miR-3689a-3p hsa-miR-1307-3p hsa-miR-6507-3p hsa-miR-548an hsa-miR-6885-3p hsa-miR-302a-3p hsa-miR-374c-5p hsa-miR-655-3p hsa-miR-1224-3p hsa-miR-17-5p
hsa-miR-6862-3p hsa-miR-23a-3p hsa-miR-125a-3p hsa-miR-7851-3p hsa-miR-4421 hsa-miR-150-5p hsa-miR-4680-5p hsa-miR-373-3p hsa-miR-214-5p hsa-miR-149-3p hsa-miR-302b-3p hsa-miR-6852-5p hsa-miR-4783-5p hsa-miR-30d-5p hsa-miR-5589-5p hsa-miR-1343-3p hsa-miR-6499-3p hsa-miR-4744 hsa-miR-23c hsa-miR-3658 hsa-miR-92a-3p hsa-miR-128-3p hsa-miR-4639-3p hsa-miR-4284 hsa-miR-1827
hsa-miR-6506-5p hsa-miR-30b-3p hsa-miR-520a-3p hsa-miR-6511a-5p hsa-miR-6086 hsa-miR-5693 hsa-miR-4638-5p hsa-miR-520e-3p hsa-miR-93-5p hsa-miR-30e-5p hsa-miR-577 hsa-miR-3714 hsa-miR-34b-3p hsa-miR-24-3p hsa-miR-4639-5p hsa-miR-6790-3p hsa-miR-186-3p hsa-miR-7158-3p hsa-miR-1273h-5p hsa-miR-5089-5p hsa-miR-7106-5p hsa-miR-3614-5p hsa-miR-23b-3p hsa-miR-6779-5p hsa-miR-3689b-3p
hsa-miR-23a-5p hsa-miR-25-3p hsa-miR-767-5p hsa-miR-6785-5p hsa-miR-125b-5p hsa-miR-363-3p hsa-miR-650 hsa-miR-106b-5p hsa-miR-4252 hsa-miR-32-5p hsa-miR-548c-3p hsa-miR-660-3p hsa-miR-6852-3p hsa-miR-520g-3p hsa-miR-3163 hsa-miR-520b-3p hsa-miR-490-3p hsa-miR-20a-5p hsa-miR-1-3p hsa-miR-3620-3p hsa-miR-30c-5p hsa-miR-6799-5p hsa-miR-20b-5p hsa-miR-4257 hsa-miR-3934-5p
hsa-miR-520f-5p hsa-miR-148a-5p hsa-miR-520h hsa-miR-455-3p hsa-miR-3192-5p hsa-miR-6783-3p hsa-miR-155-5p hsa-miR-4731-5p hsa-miR-6780a-5p hsa-miR-372-3p hsa-miR-4494 hsa-miR-4635 hsa-miR-519d-3p hsa-miR-6741-3p hsa-miR-203b-3p hsa-miR-640 hsa-miR-8087 hsa-miR-499b-5p hsa-miR-599 hsa-miR-1304-3p hsa-miR-6796-3p hsa-miR-186-5p hsa-miR-619-5p hsa-miR-367-3p hsa-miR-6821-3p
hsa-miR-2467-3p hsa-miR-130a-5p hsa-miR-3161 hsa-miR-520d-3p hsa-miR-526b-3p hsa-miR-595 hsa-miR-6516-5p hsa-miR-378a-5p hsa-miR-3681-3p hsa-miR-3689c hsa-miR-302e hsa-miR-30a-5p hsa-miR-302d-3p hsa-miR-520c-3p hsa-miR-124-3p hsa-miR-6784-3p hsa-miR-4668-5p hsa-miR-6735-3p hsa-miR-6777-3p hsa-miR-92b-3p hsa-miR-216a-3p hsa-miR-4728-5p hsa-miR-6807-5p hsa-miR-1910-3p hsa-miR-512-3p
hsa-miR-106a-5p hsa-miR-6883-5p hsa-miR-6500-3p hsa-miR-4432 hsa-miR-5699-3p hsa-miR-30b-5p
